GO term: dAMP biosynthetic process
Species: Dictyostelium discoideum
Database: Gene Ontology annotations
Description: The chemical reactions and pathways resulting in the formation of dAMP, deoxyadenosine monophosphate (2'-deoxyadenosine 5'-phosphate).
Identifier: GO:0006170
Synonyms: dAMP anabolism; dAMP biosynthesis; dAMP formation; dAMP synthesis
Parent terms: is a purine deoxyribonucleotide biosynthetic process; is a purine deoxyribonucleoside monophosphate biosynthetic process; is a dAMP metabolic process
Aspect: biological process
Evidence codes: IEA electronic annotation

Genes annotated directly (1):
- dak (deoxyadenosine kinase): involved in, IEA
